Organism: Homo sapiens
Source: miEAA, GO Annotations indirect mature

microRNAs (24):
- hsa-miR-204-5p
- hsa-miR-211-5p
- hsa-miR-2117
- hsa-miR-3133
- hsa-miR-3191-5p
- hsa-miR-326
- hsa-miR-330-5p
- hsa-miR-3938
- hsa-miR-4261
- hsa-miR-4273
- hsa-miR-4445-5p
- hsa-miR-4496
- hsa-miR-4677-5p
- hsa-miR-4755-5p
- hsa-miR-5006-3p
- hsa-miR-518c-5p
- hsa-miR-552-5p
- hsa-miR-5591-3p
- hsa-miR-623
- hsa-miR-651-3p
- hsa-miR-6739-3p
- hsa-miR-6764-3p
- hsa-miR-6824-3p
- hsa-miR-7156-5p

microRNA set: regulation of protein kinase C signaling (GO:0090036)
